Set: nci-h292 cell
Species: Homo sapiens
Database: Harmonizome dataset TISSUES Text-mining Tissue Protein Expression Evidence Scores
Description: Mucoepidermoid human lung carcinoma cell line; established from a black female 32 years old; Morphology: epithelial. (BRENDA Tissue and Enzyme Source Ontology, BTO_0002418)
Set type: tissue
Association: protein-tissue associations from automated text-mining of biomedical literature
Measurement: association by text-mining

Genes (84):
MUC5B, EGFR, MUC2, AREG, CLCA1, ADAM17, RPS6KA1, DUOX1, PCSK4, TNF, TMPRSS11D, MUC4, IL1B, CXCL8, HBE1, MMP9, PTGS2, CHRM3, PEBP4, ELANE, IL9, CAMP, FUT3, PTPRK, SNRNP200,
IKBKB, MST1R, PLCB3, PTPRE, PTGDR2, ICAM1, HRH1, F2RL1, MAPK3, TLR5, SRC, PTPRU, CREB1, CHUK, SLC26A4, IL17RC, CDH1, NFKBIA, TLR10, HBEGF, STAT3, TLR4, SPG7, AKT1, PTPRF,
DECR1, SDHAF2, MUC7, TLR3, SLC35B2, TRAF6, PTPN13, MUC16, ANXA5, GCNT1, NFE2L2, TLR2, JAK1, PLCG2, NAIP, BTG2, NUMBL, E2F1, SP1, MST1, CCR3, TNFAIP3, ALOX12, LYN, TNFRSF1A,
CFTR, DUSP6, KLK11, CDC25B, PCSK6, STAT1, PDC, NONO, JAK2
